# NONHSAG053785

Organism: Homo sapiens
Source: miEAA, NPInter precursor

microRNAs (2):
- hsa-mir-216b
- hsa-mir-451a
